Organism: Saccharomyces cerevisiae S288C
Source: Saccharomyces Genome Database phenotype annotations

Genes whose perturbation gives this phenotype (1):
- YOR1 (ATP-binding cassette transporter YOR1): null, classical genetics PMID:17950691

Phenotype: resistance to chemicals: decreased (erythrosin B)
Parent terms: is a resistance to chemicals: decreased
